# ULK2 (unc-51 like autophagy activating kinase 2)

Organism: Homo sapiens
Source: PTMsigDB
Category: kinase substrate sites curated by PhosphoSitePlus

Substrates and sites (6):
- STING1 (stimulator of interferon response cGAMP interactor 1): S366
- PIK3C3 (phosphatidylinositol 3-kinase catalytic subunit type 3): S249
- SEC16A (SEC16 homolog A, endoplasmic reticulum export factor): S846
- DENND3 (DENN domain containing 3): S490; S472
- BECN1 (beclin 1): S30
- RPTOR (regulatory associated protein of MTOR complex 1): S792; S855; S859
